aspartic acid
Homo sapiens, DrugCentral

Targets (13):
- SLC1A3 (solute carrier family 1 member 3): pIC50 5.03; transporter
- GOT2 (glutamic-oxaloacetic transaminase 2): enzyme
- ASPH (aspartate beta-hydroxylase): enzyme
- ASPA (aspartoacylase): enzyme
- ASNS (asparagine synthetase (glutamine-hydrolyzing)): enzyme
- SLC1A1 (solute carrier family 1 member 1): pIC50 4.71; transporter
- ACY1 (aminoacylase 1): enzyme
- SLC25A12 (solute carrier family 25 member 12): transporter
- GOT1 (glutamic-oxaloacetic transaminase 1): enzyme
- SLC25A13 (solute carrier family 25 member 13): transporter
- ASS1 (argininosuccinate synthase 1): enzyme
- DARS1 (aspartyl-tRNA synthetase 1): enzyme
- SLC1A2 (solute carrier family 1 member 2): pIC50 4.5; transporter
